# TRMT11

Organism: Homo sapiens
Source: Harmonizome dataset Pathway Commons Protein-Protein Interactions
Set type: interacting protein
Association: protein-protein associations from low-throughput or high-throughput protein-protein interaction data
Measurement: association by data aggregation

tRNA methyltransferase 11 homolog (S. cerevisiae).  (NCBI Entrez Gene Database, 60487)

Genes (60):
- AHCYL1 (adenosylhomocysteinase like 1)
- AHCYL2 (adenosylhomocysteinase like 2)
- AP3M1 (adaptor related protein complex 3 subunit mu 1)
- ARHGEF10 (Rho guanine nucleotide exchange factor 10)
- BCR (BCR activator of RhoGEF and GTPase)
- BOP1 (BOP1 ribosomal biogenesis factor)
- C11orf58 (chromosome 11 open reading frame 58)
- CRTAP (cartilage associated protein)
- CSNK2A1 (casein kinase 2 alpha 1)
- CSNK2A2 (casein kinase 2 alpha 2)
- CSNK2B (casein kinase 2 beta)
- CTNND1 (catenin delta 1)
- CUL4B (cullin 4B)
- DKC1 (dyskerin pseudouridine synthase 1)
- DMWD (DM1 locus, WD repeat containing)
- EIF3A (eukaryotic translation initiation factor 3 subunit A)
- EIF3H (eukaryotic translation initiation factor 3 subunit H)
- GPN1 (GPN-loop GTPase 1)
- GPN3 (GPN-loop GTPase 3)
- IWS1 (interacts with SUPT6H, CTD assembly factor 1)
- KDM4A (lysine demethylase 4A)
- MYCBP2 (MYC binding protein 2)
- NAF1 (nuclear assembly factor 1 ribonucleoprotein)
- NELFE (negative elongation factor complex member E)
- NHP2 (NHP2 ribonucleoprotein)
- NOP10 (NOP10 ribonucleoprotein)
- NRF1 (nuclear respiratory factor 1)
- P3H1 (prolyl 3-hydroxylase 1)
- PABIR2 (PABIR family member 2)
- PHLPP1 (PH domain and leucine rich repeat protein phosphatase 1)
- PHLPP2 (PH domain and leucine rich repeat protein phosphatase 2)
- POLR2G (RNA polymerase II subunit G)
- POLR2I (RNA polymerase II subunit I)
- PPIB (peptidylprolyl isomerase B)
- PPP1R9A (protein phosphatase 1 regulatory subunit 9A)
- PPP1R9B (protein phosphatase 1 regulatory subunit 9B)
- PSME3 (proteasome activator subunit 3)
- RAD51AP1 (RAD51 associated protein 1)
- SET (SET nuclear proto-oncogene)
- SHQ1 (SHQ1, H/ACA ribonucleoprotein assembly factor)
- STK11 (serine/threonine kinase 11)
- SUPT6H (SPT6 homolog, histone chaperone and transcription elongation factor)
- TAF1 (TATA-box binding protein associated factor 1)
- TARBP1 (tRNA guanosine 2 -O-methyltransferase TARBP1)
- TCOF1 (treacle ribosome biogenesis factor 1)
- TP53 (tumor protein p53)
- TP63 (tumor protein p63)
- TP73 (tumor protein p73)
- UBC (ubiquitin C)
- UBR5 (ubiquitin protein ligase E3 component n-recognin 5)
- USP1 (ubiquitin specific peptidase 1)
- USP12 (ubiquitin specific peptidase 12)
- WDR20 (WD repeat domain 20)
- WDR48 (WD repeat domain 48)
- WDR70 (WD repeat domain 70)
- WRN (WRN RecQ like helicase)
- YLPM1 (YLP motif containing 1)
- ZBTB2 (zinc finger and BTB domain containing 2)
- ZBTB33 (zinc finger and BTB domain containing 33)
- ZNF639 (zinc finger protein 639)

Link: http://www.ncbi.nlm.nih.gov/gene/60487
